erythropoietic protoporphyria
Rattus norvegicus, Alliance of Genome Resources disease annotations

An acute porphyria characterized by a deficiency in the enzyme ferrochelatase, leading to abnormally high levels of protoporphyrin in the tissue.

Identifier: DOID:13270
Synonyms: EPP; erythrohepatic protoporphyria; erythropoietic protoporphyrias; Ferrochelatase Deficiencies; Ferrochelatase Deficiency; Heme Synthetase Deficiencies
Parent terms: is a acute porphyria; is a Hepatic Porphyrias
Evidence codes: IEA electronic annotation

Associated genes (6):
- Alas2 (5'-aminolevulinate synthase 2): implicated via orthology, IEA based on ALAS2 (Hsa), HEM1 (Sce); IEA based on ALAS2 (Hsa)
- Alas1 (5'-aminolevulinate synthase 1): implicated via orthology, IEA based on HEM1 (Sce)
- Uros (uroporphyrinogen III synthase): implicated via orthology, IEA based on HEM4 (Sce)
- Fech (ferrochelatase): implicated via orthology, IEA based on FECH (Hsa), Fech (Mmu)
- Clpx (caseinolytic mitochondrial matrix peptidase chaperone subunit X): implicated via orthology, IEA based on CLPX (Hsa)
- Abcg2 (ATP binding cassette subfamily G member 2): implicated via orthology, IEA based on Abcg2 (Mmu)
